# FOXA2 (forkhead box A2)

Organism: Homo sapiens
Source: ChEA3 tissue library, pancreas
Content: genes co-expressed with the factor in samples of this tissue

Co-expressed genes (300):
INSM1 FEV PGM5P4 IRF2BP2 PLD3 SEZ6L SERPINF2 H1-10 HPN JPH3 PNMA3 RP11-40A7.2 NEURL1 ARX PROC FAM171A2 MARCKS FOXP4 ZSCAN18 CRABP1 CXXC4 CERS4 DUSP15 CHGA LRCH2
RCOR2 VWA5B2 LY6H IRF2BPL ZFTA PABPC5 CRELD1 DDC KCNH6 VPS37D RPRM HNRNPA0 HS3ST4 LHFPL1 HES1 CDKN1C DSP NACAD NKX2-2 RAP1GAP2 MEIS3 EFNB3 FIGNL2 PDX1 BTG2
DPP10 MID1IP1 SSBP3 IRX2 CRB3 CALY CYP27A1 MSI1 PPP6R2P1 SALL2 IRX1 MNX1 MLXIPL NEUROD1 CD164 C1QL1 DUSP8 RNF224 ARID3A NYAP1 IGDCC3 F7 STARD10 DEFA6 ISX
SLC34A3 FAM174B TMEFF1 AGT ADGRA1 KDM6B SLC29A4 TMEM178A MAGEL2 PCDHB5 SOX1 CDO1 CXXC5 SEZ6L2 NIPSNAP1 GATA4 CNIH2 DLL1 TLCD4 CAMSAP3 VTN LMX1B SPINT2 FTCD ST6GALNAC5
CTNND2 LRRC73 FAM181B SPTBN4 PCDHGB4 GYG2 AC104131.1 IGFBP2 CPXM1 CLDN3 NPW KCNT2 EMID1 DNALI1 CCDC8 ARF5 GHRL CELF3 BTG1 CASKIN1 BCAM PTP4A3 ZNF853 WSB1 MAST1
KCTD8 LRRTM1 KCTD12 AMPH FAM219A TMEM121B NDNF NR2F6 KIF1A ISL1 SLC26A11 TOLLIP RBP1 ACSS3 NPHS2 ADORA2A NDN LRRC4B ELAPOR2 BAALC SLITRK2 APLP1 PTPRN2 PRR18 SHROOM2
CALCR RIMBP2 LLGL1 LRRC42 PCSK1N ITIH1 TRNP1 BX842568.1 CACNA2D1 BTBD17 DCX AQP10 WFS1 PLPPR1 TMEM164 FOXA1 BRSK1 GUCA1A CRMP1 RTN4RL1 MAGED4B CDK5R2 GFRA3 RBM46 ZNRF1
GRIK5 NRXN3 SEMA6A SOX11 ZCCHC3 CRISPLD1 SERPINA11 PELI3 LAPTM4A ZNF516 CBARP JUNB KCNH2 MMP26 FAM222A TMEM190 TUBB2B PDZRN3 LMX1A C19orf81 ATXN7L3B FURIN ARVCF FGF11 KNDC1
PPP1R3B NREP ZNF764 PRKAB2 VRTN ZFP36L2 GLYATL3 TP53INP1 PPP2R3B KDM6A HES3 H3-3A XKR8 EPCAM CD99 ID4 KCNJ11 FAM162B ANKRD53 HES6 GDAP1L1 MAPK4 CAMK2N1 RP5-961K14.1 GPR50
RAB26 TSGA10IP RASA4 IHH MAPK8IP2 KLHDC8B MDK SOX21 GAL3ST3 ZNF204P PDE6B SLC8A2 PCDHA10 FGF17 PPP1R1A ZFAND3 SBK1 JUND ALPK3 C14orf132 GNAO1 SYT7 TMEM9 GPC2 ASCL1
RUNDC3A GABRA5 CCKBR NLGN4X SLC7A3 SOX2 PHF2 PPP1R3F CD200 CFAP90 ACSL1 CDHR3 ZNF775 REM2 MYEF2 TTR BRSK2 DLGAP4 RDH12 WHRN AMPD2 SALL1 PBXIP1 GCH1 CLIC6
ARSLP1 CADM3 RNF208 C20orf202 C1orf210 APPL2 MAGED1 GCNT1 GPBAR1 SMIM10L2B VEGFA VSTM2L VAT1 QPRT FAM131C TMEM151B ABHD15 CST3 PRDX2 NEUROD4 SMTNL2 CASK ODAD3 RP11-382A20.3 WFIKKN1
